Metabolic Syndrome X
Homo sapiens, Enrichr library PhenGenI Association 2021

Set type: genes mapped to variants associated with a trait
Resource: https://www.ncbi.nlm.nih.gov/gap/phegeni

Genes (60):
ABCA1, ABCB11, AGMO, AK1, ANKRD26P2, APOA5, APOB, BUD13, CAMK2B, CCDC121, CETP, CRTAC1, CUX2, DYRK1A, EDC4, ERCC4, FADS1, FADS2, FTO, G6PC2, GALNT2, GCK, GCKR, GIT2, GPN1,
GTF3AP5, HCG26, HECTD4, HERPUD1, HFM1, KCNJ6, LDAH, LINC01679, LOC102724766, LOC157273, LPL, MICB, MLXIPL, MTNR1B, MYL2, NR1H3, PAQR4, PKMYT1, PPP4R3B, RNA5SP296, RPL30P9, RPL5P6, RPS3AP42, RPS3AP49, SHISA9,
SINHCAFP2, SPATA31H1, STOML3, TCF7L2, TFAP2B, TMEM258, TOMM40, YKT6, ZNF512, ZPR1
